Organism: Homo sapiens
Source: Enrichr library PFOCR Pathways 2023
Set type: genes read from a pathway figure of a published paper
Resource: https://pfocr.wikipathways.org/

Genes (22):
- MDM2 (MDM2 proto-oncogene)
- MTOR (mechanistic target of rapamycin kinase)
- LZTS2 (leucine zipper tumor suppressor 2)
- EGF (epidermal growth factor)
- CDKN3 (cyclin dependent kinase inhibitor 3)
- JUN (Jun proto-oncogene, AP-1 transcription factor subunit)
- COL1A1 (collagen type I alpha 1 chain)
- MYH9 (myosin heavy chain 9)
- SRC (SRC proto-oncogene, non-receptor tyrosine kinase)
- FGF2 (fibroblast growth factor 2)
- SMG1 (SMG1 nonsense mediated mRNA decay associated PI3K related kinase)
- FOXO1 (forkhead box O1)
- RBM3 (RNA binding motif protein 3)
- HIF1A (hypoxia inducible factor 1 subunit alpha)
- PTEN (phosphatase and tensin homolog)
- MDK (midkine)
- RBM3-PS
- EGFR (epidermal growth factor receptor)
- SQSTM1 (sequestosome 1)
- CCND1 (cyclin D1)
- UBQLN1 (ubiquilin 1)
- DNMT1 (DNA methyltransferase 1)

Gene list: PMC7582884 F1
Study: PMC7582884
